PROPANTHELINE
Homo sapiens, Probes & Drugs

Targets (16):
- RECQL (RecQ like helicase): biochemical pActivity 6.6
- CYP2D6 (cytochrome P450 family 2 subfamily D member 6 (gene/pseudogene)): biochemical pActivity 5.2
- MAPT (microtubule associated protein tau): biochemical pActivity 4.65
- LMNA (lamin A/C): biochemical pActivity 4.9
- TSHR (thyroid stimulating hormone receptor): biochemical pActivity 5.1
- NFKB1 (nuclear factor kappa B subunit 1): biochemical pActivity 4.95
- KCNH2 (potassium voltage-gated channel subfamily H member 2): biochemical pActivity 5.7
- CYP3A4 (cytochrome P450 family 3 subfamily A member 4): biochemical pActivity 4.8
- CHRM4 (cholinergic receptor muscarinic 4): antagonist; biochemical pActivity 10.2
- CHRM3 (cholinergic receptor muscarinic 3): antagonist; biochemical pActivity 10.0; drug target
- CHRM2 (cholinergic receptor muscarinic 2): antagonist; biochemical pActivity 9.5
- CHRM1 (cholinergic receptor muscarinic 1): antagonist; biochemical pActivity 9.7; cellular pActivity 8.52
- TDP1 (tyrosyl-DNA phosphodiesterase 1): biochemical pActivity 4.15
- CYP1A2 (cytochrome P450 family 1 subfamily A member 2): biochemical pActivity 4.9
- PMP22 (peripheral myelin protein 22): biochemical pActivity 4.37
- APEX1 (apurinic/apyrimidinic endodeoxyribonuclease 1): biochemical pActivity 4.4
